Interleukin-1 signaling pathway
Homo sapiens, Enrichr library BioPlanet 2019

Set type: genes taking part in a curated pathway
Resource: https://tripod.nih.gov/bioplanet/

Genes (125):
UBE2Q1, MAPK12, IL6, NOD2, ELK4, NFKBIA, PIK3CA, MAP2K7, UBE2N, SQSTM1, MAP2K3, UBE2B, REL, UBE2G1, UBE2D2, IRAK3, NFKBIB, UBE2D1, UBE2L3, TRAF6, CUL1, MYD88, TAB3, MAP2K4, RBX1,
RELA, UBE2I, CHUK, IKBKB, UBE2E1, TAB1, MAPK13, UBE2J1, MAP3K7, HSPB2, KHSRP, PELI1, CASP1, IKBKG, UBE2U, MAPK7, MAPK1, MAPK10, TAB2, MAPK9, MAP3K8, MAPK15, SKP1, MAPK3, NOD1,
TOLLIP, MAPK14, IL1B, IRAK2, ZFP36, UBE2Z, TICAM2, PTGS2, IL38, MAP3K3, IRAK4, UBE2K, UBE2L2, ERC1, FOS, MAP3K1, UBE2T, IRAK1, MAPK6, UBE2M, PLCG1, UBE2V2, HSPB1, IL1RN, IL1R2,
ATF2, PELI3, IL1RAP, PTPN11, UBE2G2, JUN, NFKB1, ELK1, PRKCI, MAP2K2, PIK3R2, PELI2, IKBKE, ECSIT, UBE2Q2, UBE2C, MAPK11, CCL2, PRKCZ, UBE2E3, UBE2D4, UBE2S, UBE2W, UBE2D3, PIK3R1,
IL1R1, MAPKAPK2, IL1A, UBE2O, MAP3K2, MAPK8, UBE2R2, UBE2A, TNIP2, CXCL8, BTRC, RIPK2, UBE2F, UBE2L6, DUSP1, MAPK4, UBE2E2, UBE2H, MAP3K14, AKT1, TNFAIP3, UBE2V1, UBE2J2, MAP2K6, MAP2K1
